Organism: Xenopus laevis
Source: Gene Ontology annotations
Aspect: molecular function
Evidence codes: ISS sequence or structural similarity

Genes annotated directly (2):
- myod1.L (myogenic differentiation 1 L homeolog): enables, ISS
- myod1.S (myogenic differentiation 1 S homeolog): enables, ISS

Further genes annotated to more specific terms (26):
- znf750.L (zinc finger protein 750 L homeolog)
- nfyb.L (nuclear transcription factor Y subunit beta L homeolog)
- ehf.S (ETS homologous factor S homeolog)
- bix1.L (brachyury-inducible homeobox 1, gene 1 L homeolog)
- gcm2.S (glial cells missing homolog 2 S homeolog)
- gabpa.S (GA binding protein transcription factor subunit alpha S homeolog)
- bix1.S (brachyury-inducible homeobox 1, gene 1 S homeolog)
- bix1.3.S (Brachyury-inducible homeobox 1, gene 3 S homeolog)
- gli1.S (GLI family zinc finger 1 S homeolog)
- tcf21.L (transcription factor 21 L homeolog)
- rbpj.S (recombination signal binding protein for immunoglobulin kappa J region S homeolog)
- foxo3.L (forkhead box O3 L homeolog)
- elf3.L (E74 like ETS transcription factor 3 L homeolog)
- tfcp2.L (transcription factor CP2 L homeolog)
- gcm1.S (glial cells missing transcription factor 1 S homeolog)
- nr1h4.L (nuclear receptor subfamily 1 group H member 4 L homeolog)
- gabpa.L (GA binding protein transcription factor subunit alpha L homeolog)
- nfyb.S (nuclear transcription factor Y subunit beta S homeolog)
- gcm1.L (glial cells missing transcription factor 1 L homeolog)
- bix1.2.S (brachyury-inducible homeobox 1, gene 2 S homeolog)
- gcm2.L (glial cells missing homolog 2 L homeolog)
- bix1.3.L (Brachyury-inducible homeobox 1, gene 3 L homeolog)
- rbpj.L (recombination signal binding protein for immunoglobulin kappa J region L homeolog)
- usf1.S (upstream transcription factor 1 S homeolog)
- smad2.L (SMAD family member 2 L homeolog)
- foxo1.L (forkhead box O1 L homeolog)

GO term: DNA-binding transcription activator activity
A DNA-binding transcription factor activity that activates or increases transcription of specific gene sets.
Identifier: GO:0001216
Parent terms: is a DNA-binding transcription factor activity
Child terms with annotated genes: DNA-binding transcription activator activity, RNA polymerase II-specific (26)
